Gene list: regulation of protein modification process (GO:0031399)
Species: Caenorhabditis elegans
Database: WormEnrichr library GO Biological Process GeneRIF
Set type: genes linked to the term through PubMed papers that mention both

Genes (14):
aip-1, bli-5, cdc-48.1, cdc-48.2, lin-35, mab-5, nrde-1, nrde-2, nrde-3, nrde-4, pept-1, rnf-5, set-2, ufd-2
